Disease: Infection by Trichuris trichiura
Species: Homo sapiens
Database: DisGeNET, all sources
UMLS: C0040954
Class: Disease or Syndrome

Score 0.3 or more (2):
IFNG, MPO

Score below 0.1, mostly text-mined (15):
- ACACA (acetyl-CoA carboxylase alpha)
- GPR3 (G protein-coupled receptor 3)
- HLA-C (major histocompatibility complex, class I, C)
- HLA-DQA1 (major histocompatibility complex, class II, DQ alpha 1)
- IL10 (interleukin 10)
- IL13 (interleukin 13)
- MT-CO1 (mitochondrially encoded cytochrome c oxidase I)
- PRDX2 (peroxiredoxin 2)
- TUFM (Tu translation elongation factor, mitochondrial)
- AIMP1 (aminoacyl tRNA synthetase complex interacting multifunctional protein 1)
- SMC4 (structural maintenance of chromosomes 4)
- IL22 (interleukin 22)
- IFNLR1 (interferon lambda receptor 1)
- LRRC26 (leucine rich repeat containing 26)
- H3P31 (H3 histone pseudogene 31)
